Organism: Rattus norvegicus
Source: miEAA, GO Annotations indirect mature

microRNAs (1):
rno-miR-30b-5p

microRNA set: positive regulation of hyaluranon cable assembly (GO:1900106)
